# Cuboidal alveolar type 2 cells, Lung

Organism: Homo sapiens
Source: singleCellBase
Tissue: Lung

Markers, PMID 29988129 (4):
SFTPA1 SFTPA2 PGC SFTPC

Subtypes: ALVEOLAR 1
Papers: Phenotype molding of stromal cells in the lung tumor microenvironment
